rescue of stalled ribosome (GO:0072344)
Homo sapiens, miEAA, GO Annotations indirect mature

microRNAs (124):
- hsa-let-7a-5p
- hsa-let-7b-5p
- hsa-let-7f-5p
- hsa-miR-101-3p
- hsa-miR-106a-5p
- hsa-miR-106b-5p
- hsa-miR-1180-3p
- hsa-miR-1226-3p
- hsa-miR-124-3p
- hsa-miR-130b-3p
- hsa-miR-132-3p
- hsa-miR-1468-3p
- hsa-miR-149-5p
- hsa-miR-150-5p
- hsa-miR-1537-5p
- hsa-miR-155-5p
- hsa-miR-16-5p
- hsa-miR-17-5p
- hsa-miR-183-5p
- hsa-miR-186-3p
- hsa-miR-186-5p
- hsa-miR-18a-5p
- hsa-miR-192-5p
- hsa-miR-196b-5p
- hsa-miR-1972
- hsa-miR-19b-3p
- hsa-miR-20a-5p
- hsa-miR-20b-5p
- hsa-miR-215-5p
- hsa-miR-222-3p
- hsa-miR-23b-3p
- hsa-miR-25-3p
- hsa-miR-26a-5p
- hsa-miR-296-3p
- hsa-miR-29b-3p
- hsa-miR-302a-3p
- hsa-miR-302b-3p
- hsa-miR-302c-3p
- hsa-miR-302d-3p
- hsa-miR-302e
- hsa-miR-3064-5p
- hsa-miR-30a-5p
- hsa-miR-30c-2-3p
- hsa-miR-3119
- hsa-miR-32-5p
- hsa-miR-320a-3p
- hsa-miR-324-3p
- hsa-miR-324-5p
- hsa-miR-331-3p
- hsa-miR-335-5p
- hsa-miR-34a-5p
- hsa-miR-3606-3p
- hsa-miR-363-3p
- hsa-miR-367-3p
- hsa-miR-372-3p
- hsa-miR-373-3p
- hsa-miR-3942-5p
- hsa-miR-425-5p
- hsa-miR-4252
- hsa-miR-4328
- hsa-miR-454-3p
- hsa-miR-4650-5p
- hsa-miR-4662a-5p
- hsa-miR-4676-5p
- hsa-miR-4699-5p
- hsa-miR-4703-5p
- hsa-miR-4709-3p
- hsa-miR-4717-5p
- hsa-miR-4718
- hsa-miR-4728-3p
- hsa-miR-4731-5p
- hsa-miR-4772-5p
- hsa-miR-4794
- hsa-miR-484
- hsa-miR-4999-5p
- hsa-miR-5089-5p
- hsa-miR-512-3p
- hsa-miR-513a-3p
- hsa-miR-513c-3p
- hsa-miR-518a-5p
- hsa-miR-519d-3p
- hsa-miR-520a-3p
- hsa-miR-520b-3p
- hsa-miR-520c-3p
- hsa-miR-520d-3p
- hsa-miR-520e-3p
- hsa-miR-520g-3p
- hsa-miR-520h
- hsa-miR-526b-3p
- hsa-miR-527
- hsa-miR-548aj-5p
- hsa-miR-548av-3p
- hsa-miR-548aw
- hsa-miR-548f-5p
- hsa-miR-548g-3p
- hsa-miR-548g-5p
- hsa-miR-548x-5p
- hsa-miR-5589-5p
- hsa-miR-5681b
- hsa-miR-5683
- hsa-miR-575
- hsa-miR-576-3p
- hsa-miR-577
- hsa-miR-619-5p
- hsa-miR-6504-3p
- hsa-miR-6504-5p
- hsa-miR-6506-5p
- hsa-miR-664a-5p
- hsa-miR-6768-3p
- hsa-miR-6790-3p
- hsa-miR-6808-3p
- hsa-miR-6821-3p
- hsa-miR-6821-5p
- hsa-miR-6853-5p
- hsa-miR-744-5p
- hsa-miR-769-3p
- hsa-miR-7973
- hsa-miR-877-3p
- hsa-miR-877-5p
- hsa-miR-92a-3p
- hsa-miR-92b-3p
- hsa-miR-93-5p
- hsa-miR-95-5p
- hsa-miR-98-5p
